# Abdominal wall muscle weakness

Organism: Homo sapiens
Source: Human Phenotype Ontology gene annotations

Decreased strength of the abdominal musculature.

Genes with this phenotype in their diseases (17):
- MAP2K2 (mitogen-activated protein kinase kinase 2): Neurofibromatosis-Noonan syndrome (ORPHA:638, very frequent)
- PIGQ (phosphatidylinositol glycan anchor biosynthesis class Q): developmental and epileptic encephalopathy, 77 (OMIM:618548, 1/1)
- DUX4L1 (double homeobox 4 like 1 (pseudogene)): Facioscapulohumeral dystrophy (ORPHA:269, frequent)
- CAPN3 (calpain 3): muscular dystrophy, limb-girdle, autosomal dominant 4 (OMIM:618129)
- PTEN (phosphatase and tensin homolog): Bannayan-Riley-Ruvalcaba syndrome (ORPHA:109, occasional)
- GNPTAB (N-acetylglucosamine-1-phosphate transferase subunits alpha and beta): Mucolipidosis type III alpha/beta (ORPHA:423461, frequent)
- GYG1 (glycogenin 1): Glycogen storage disease with severe cardiomyopathy due to glycogenin deficiency (ORPHA:263297, frequent)
- DNMT3B (DNA methyltransferase 3 beta): Facioscapulohumeral dystrophy (ORPHA:269, frequent)
- SKI (SKI proto-oncogene): Shprintzen-Goldberg syndrome (OMIM:182212, 5/37)
- VDR (vitamin D receptor): vitamin D-dependent rickets, type 2A (OMIM:277440)
- CYP27B1 (cytochrome P450 family 27 subfamily B member 1): vitamin D-dependent rickets, type 1A (OMIM:264700)
- SMCHD1 (structural maintenance of chromosomes flexible hinge domain containing 1): Hyposmia-nasal and ocular hypoplasia-hypogonadotropic hypogonadism syndrome (ORPHA:2250, frequent); Facioscapulohumeral dystrophy (ORPHA:269, frequent)
- NF1 (neurofibromin 1): Neurofibromatosis-Noonan syndrome (ORPHA:638, very frequent)
- DUX4 (double homeobox 4): Facioscapulohumeral dystrophy (ORPHA:269, frequent)
- ANXA11 (annexin A11): inclusion body myopathy and brain white matter abnormalities (OMIM:619733, 11/11)
- FRG1 (FSHD region gene 1): facioscapulohumeral muscular dystrophy 1 (OMIM:158900); Facioscapulohumeral dystrophy (ORPHA:269, frequent)
- HNRNPA1 (heterogeneous nuclear ribonucleoprotein A1): inclusion body myopathy with early-onset Paget disease with or without frontotemporal dementia 3 (OMIM:615424, 5/5)

Identifier: HP:0009023
Synonyms: Lax abdominal musculature
Parent terms: is a Muscle weakness
Child terms with annotated genes: Beevor's sign (5)
